mmu-miR-3085-5p
Mus musculus, DIANA-TarBase v9

Targets supported by HITS-CLIP (1):
- Map3k7 (mitogen-activated protein kinase kinase kinase 7)
